Organism: Arabidopsis thaliana
Source: Gene Ontology annotations
Aspect: cellular component
Evidence codes: IBA biological aspect of ancestor; IEA electronic annotation

Genes annotated directly (3):
- AT4G18372 (Small nuclear ribonucleoprotein family protein): part of, IEA
- ATMAK3 (Acyl-CoA N-acyltransferases (NAT) superfamily protein): part of, IBA
- MAK10 (MAK10 homologue): part of, IEA; IBA

GO term: NatC complex
A conserved complex that catalyzes the transfer of an acetyl group to the N-terminal residue of a protein acceptor molecule that has a Met-Ile, Met-Leu, Met-Trp, or Met-Phe N-terminus. In Saccharomyces the complex includes Mak3p, Mak10p, and Mak31p.
Identifier: GO:0031417
Synonyms: N-terminal acetyltransferase C complex
Parent terms: is a N-terminal protein acetyltransferase complex
